Luminal A Breast Carcinoma
Homo sapiens, DisGeNET, all sources

UMLS: C3642345
Class: Neoplastic Process

Score 0.1 to 0.3 (3):
ERBB2, ESR1, PGR

Score below 0.1, mostly text-mined (150):
BCL2, EGFR, TP53, GATA3, PIK3CA, ALDH1A1, CCND1, MIR195, PARP1, BRCA1, GSTP1, IGF1R, LOX, PIP, PTEN, SLC2A1, CD274, MIR10B, ACACA, AGTR1, AHR, AKT1, ANXA3, CA9, CASP7,
CAV1, CD40, CDH13, CDK4, CDKN2A, CDKN2C, CHEK1, CHUK, CCR3, DDX5, EGF, ELF5, ERCC1, F3, PTK2B, FASN, FGFR1, FGFR2, FOXM1, FOXO3, FLT1, GLI1, GLS, GPER1, HIF1A,
HMMR, FOXA1, IFI27, CXCL8, KRAS, LEPR, LMO2, LUM, MAOA, MAP3K1, MKI67, MAP3K10, MMP2, MMP9, MPST, MSH2, MT1A, MUC1, NFKB1, NTRK1, PEBP1, PLCG1, PON1, PPP4C, PSMD9,
ALDH18A1, RECQL, SHC1, SOX10, SPARC, STC1, TCF7L2, TGFBR2, TMPO, TOP2A, USF2, VEGFA, EZR, VIM, ZNF121, BTG2, TAM, STC2, ARHGEF7, CCNE2, VAPB, CYP7B1, H6PD, MELK, ZNRD2,
DCTN6, CHEK2, KLK8, IKZF3, PHLPP2, CIC, RAD54B, PGLS, NELFB, GLCE, TOX3, IL19, ASCC1, TMED7, GDE1, TOR4A, SLC52A1, MSTO1, IMP3, HJURP, CCL28, RETN, SLC5A7, MIIP, LINC00472,
CCDC170, WNT3A, PPARGC1B, SRARP, STAC2, NUP43, TICAM2, MIRLET7C, MIR100, MIR145, MIR17, MIR18A, MIR20A, MIR206, MIR21, MIR222, MIR27A, MIR29C, MIR486-1, CD24, LINC00899, TMED7-TICAM2, LINC-ROR, H3P23, H3P40
